Gene set: Chromosome 15q tetrasomy
Species: Homo sapiens
Database: Enrichr library Rare Diseases AutoRIF Gene Lists
Set type: genes associated with a disease
Resource: https://amp.pharm.mssm.edu/geneshot/

Genes (15):
- GABRB3 (gamma-aminobutyric acid type A receptor subunit beta3)
- SNRPN (small nuclear ribonucleoprotein polypeptide N)
- MOS (MOS proto-oncogene, serine/threonine kinase)
- ACE (angiotensin I converting enzyme)
- ELN (elastin)
- PTER (phosphotriesterase related)
- FES (FES proto-oncogene, tyrosine kinase)
- IGF1R (insulin like growth factor 1 receptor)
- ADAMTSL3 (ADAMTS like 3)
- OTUD7A (OTU deubiquitinase 7A)
- MESP2 (mesoderm posterior bHLH transcription factor 2)
- MESP1 (mesoderm posterior bHLH transcription factor 1)
- PML (PML nuclear body scaffold)
- CHRNA7 (cholinergic receptor nicotinic alpha 7 subunit)
- KLF13 (KLF transcription factor 13)
